aceruloplasminemia
Homo sapiens, DISEASES (Jensen lab), knowledge channel; confidence from 1 to 5

An iron metabolism disease that has material basis in a mutation in the ceruloplasmin gene characterized by progressive neurodegeneration of the retina and basal ganglia and diabetes mellitus.

Identifier: DOID:0050711
Synonyms: CP-RELATED CONDITION; DEFICIENCY OF FERROXIDASE; familial apoceruloplasmin deficiency; hereditary hypoceruloplasminemia; NBIA10; neurodegeneration with brain iron accumulation-10
Parent terms: is a autosomal recessive disease; is a neurodegenerative disease; is a iron metabolism disease; is a inherited metabolic disorder

Genes annotated directly (1):
- CP (ceruloplasmin): confidence 5, MedlinePlus
